edematous head
Xenopus tropicalis, Xenbase phenotype annotations

Abnormal accumulation of fluid in head.

Identifier: XPO:0141835
Synonyms: edema in head; oedema in head

Genes whose perturbation gives this phenotype (1):
- traf7 (TNF receptor associated factor 7): morpholino injection PMID:37043537; CRISPR PMID:37043537
